Gene list: LINC02260
Species: Homo sapiens
Database: Enrichr library lncHUB lncRNA Co-Expression
Set type: genes whose expression correlates most with the named gene across public RNA-seq samples
Resource: https://amp.pharm.mssm.edu/lnchub/

Genes (100):
ACAT2 AMHR2 ANKDD1A AP2A1 AS3MT ASB17 ASB4 ASH2L BEAN1 BIRC7 BORCS7-ASMT BTLA C2CD2 CDK15 CYB5B CYP11A1 CYP11B1 CYP17A1 CYP21A2 CYP51A1 DLK1 DNAI3 ELP1 ETV5 FAM178B
FAM209A FATE1 FDX1 FLYWCH2 GABRG3 GSTA3 HCN2 HCRTR2 HMGCR HMGCS1 HMX3 HPS4 HSDL1 IDI1 INHA KCNK3 KCNU1 KIF17 KLF14 KLHDC8B KRTAP19-6 KRTAP22-2 LDLR LONP1 LRRD1
LSS MAMSTR MAP3K15 MC1R MCOLN3 METTL9 MGARP MSMO1 MVD MVK MYEF2 NDUFAF7 NPTX2 NR5A1 OR6C3 PEG3 PLBD2 PLPPR4 PPP2R1A PRKACA PRKD3 PSEN2 QPCT RANBP10 REXO1
RNASE11 RTF2 RUNDC3B SCARB1 SEMA6B SIGLEC11 SLC24A4 SLC24A5 SLC45A2 SLC6A15 SMIM10L2A SNCA SOAT1 SPMIP5 SQLE STAR STX7 TBXA2R TMEM163 TMEM52 TXLNG ZC3H13 ZDHHC19 ZNF275 ZNF836
